Kinase: YES1 (YES proto-oncogene 1, Src family tyrosine kinase)
Organism: Homo sapiens
Source: PTMsigDB
Category: kinase substrate sites from in vitro kinase-to-phosphosite screens

Substrates and sites (81):
- ACBD3 (acyl-CoA binding domain containing 3): Y492
- ACP1 (acid phosphatase 1): Y132; Y143
- ACTN1 (actinin alpha 1): Y511
- ADA (adenosine deaminase): Y249
- AMPD2 (adenosine monophosphate deaminase 2): Y116
- ANP32A (acidic nuclear phosphoprotein 32 family member A): Y148
- ARHGAP5 (Rho GTPase activating protein 5): Y1109
- ATP1A1 (ATPase Na+/K+ transporting subunit alpha 1): Y684
- ATP2B1 (ATPase plasma membrane Ca2+ transporting 1): Y1093
- BAIAP2L1 (BAR/IMD domain containing adaptor protein 2 like 1): Y380
- BCAR1 (BCAR1 scaffold protein, Cas family member): Y280
- BID (BH3 interacting domain death agonist): Y100
- C1orf52 (chromosome 1 open reading frame 52): Y132
- CAMSAP2 (calmodulin regulated spectrin associated protein family member 2): Y634
- CCDC124 (coiled-coil domain containing 124): Y38
- CCDC86 (coiled-coil domain containing 86): Y109
- CCT5 (chaperonin containing TCP1 subunit 5): Y274
- CDC123 (cell division cycle 123): Y301
- CDC37 (cell division cycle 37, HSP90 cochaperone): Y298
- CDK11B (cyclin dependent kinase 11B): Y449
- CDK6 (cyclin dependent kinase 6): Y24
- CFAP97 (cilia and flagella associated protein 97): Y292
- CKAP4 (cytoskeleton associated protein 4): Y322
- CLINT1 (clathrin interactor 1): Y293
- CMBL (carboxymethylenebutenolidase homolog): Y165
- CNBP (CCHC-type zinc finger nucleic acid binding protein): Y92
- CNOT12 (CCR4-NOT transcription complex subunit 12): Y202
- COPA (coat protein complex I subunit alpha): Y579
- CPD (carboxypeptidase D): Y1129
- CTNND1 (catenin delta 1): Y257
- CYRIB (CYFIP related Rac1 interactor B): Y36
- DIAPH1 (diaphanous related formin 1): Y365
- DSG2 (desmoglein 2): Y968
- EDC3 (enhancer of mRNA decapping 3): Y225
- EIF4B (eukaryotic translation initiation factor 4B): Y316
- EMD (emerin): Y161; Y95
- EPB41L2 (erythrocyte membrane protein band 4.1 like 2): Y623
- ERP29 (endoplasmic reticulum protein 29): Y66
- EWSR1 (EWS RNA binding protein 1): Y222
- FDPS (farnesyl diphosphate synthase): Y51
- FGR (FGR proto-oncogene, Src family tyrosine kinase): Y180
- FHL1 (four and a half LIM domains 1): Y117
- FLNA (filamin A): Y1632
- FLNB (filamin B): Y1407; Y146; Y150
- HBS1L (HBS1 like translational GTPase): Y58
- HNRNPLL (heterogeneous nuclear ribonucleoprotein L like): Y34
- HSPH1 (heat shock protein family H (Hsp110) member 1): Y805
- LCK (LCK proto-oncogene, Src family tyrosine kinase): Y394
- LDHB (lactate dehydrogenase B): Y240
- LMNA (lamin A/C): Y45; Y211
- LPP (LIM domain containing preferred translocation partner in lipoma): Y317
- LYSMD2 (LysM domain containing 2): Y117
- MAPRE1 (microtubule associated protein RP/EB family member 1): Y268
- MTPN (myotrophin): Y21
- NELFE (negative elongation factor complex member E): Y367
- NFKB1 (nuclear factor kappa B subunit 1): Y60
- NUCLEOLIN (nucleolin multifunctional protein): Y462
- NUP62 (nucleoporin 62): Y422
- O15320-8: Y423
- OCIAD1 (OCIA domain containing 1): Y199
- OTUD4 (OTU deubiquitinase 4): Y394
- PARD3 (par-3 family cell polarity regulator): Y1043
- PCYOX1 (prenylcysteine oxidase 1): Y421
- PDCD6IP (programmed cell death 6 interacting protein): Y319
- PDLIM1 (PDZ and LIM domain 1): Y306
- PLEC (plectin): Y3225
- PPP1R11 (protein phosphatase 1 regulatory inhibitor subunit 11): Y64
- PPP5C (protein phosphatase 5 catalytic subunit): Y313
- PSMA2 (proteasome 20S subunit alpha 2): Y57
- PXN (paxillin): Y88
- RBM17 (RNA binding motif protein 17): Y214
- RIPK1 (receptor interacting serine/threonine kinase 1): Y341
- RRM1 (ribonucleotide reductase catalytic subunit M1): Y232
- SAP30BP (SAP30 binding protein): Y149
- SEC16A (SEC16 homolog A, endoplasmic reticulum export factor): Y1161
- SF3A3 (splicing factor 3a subunit 3): Y479
- SF3B2 (splicing factor 3b subunit 2): Y371
- SRRM2 (serine/arginine repetitive matrix 2): Y2693
- VIM (vimentin): Y53; Y61
- WDR44 (WD repeat domain 44): Y11
- YES1 (YES proto-oncogene 1, Src family tyrosine kinase): Y426; Y159; Y446; Y32
